Compound: WAY-331229
Species: Homo sapiens
Database: Probes & Drugs

Targets (4):
- LEF: biochemical pActivity 4.6
- TP53 (tumor protein p53): biochemical pActivity 4.7
- AMPC: biochemical pActivity 5.2
- ALDH1A1 (aldehyde dehydrogenase 1 family member A1): biochemical pActivity 4.7
